Factor: corto
Species: Drosophila melanogaster
Database: GTRD 18.06
Method: at least one ChIP-seq meta-cluster of the factor in the promoter, -1000 to +100 bp from the transcription start site

Bound genes (10):
CG2930, lncRNA:CR31044, CG12643, CG13018, yin, CG10694, Syx1A, CG14100, CG32115, CG13016
